Schaffer collateral - CA1 synapse (GO:0098685)
Rattus norvegicus, miEAA, GO Annotations indirect mature

microRNAs (18):
- rno-miR-139-5p
- rno-miR-17-5p
- rno-miR-200a-3p
- rno-miR-298-5p
- rno-miR-133a-5p
- rno-miR-497-5p
- rno-miR-98-5p
- rno-miR-499-5p
- rno-miR-350
- rno-miR-30e-5p
- rno-miR-29a-3p
- rno-miR-29c-3p
- rno-miR-93-5p
- rno-miR-21-3p
- rno-miR-124-3p
- rno-miR-24-3p
- rno-miR-181a-5p
- rno-miR-29b-3p
